GSK2646264
Homo sapiens, Probes & Drugs

Targets (6):
- GSK3B (glycogen synthase kinase 3 beta): biochemical pActivity 5.3
- JAK2 (Janus kinase 2): biochemical pActivity 5.0
- KDR (kinase insert domain receptor): biochemical pActivity 4.5
- LCK (LCK proto-oncogene, Src family tyrosine kinase): biochemical pActivity 5.4
- LRRK2 (leucine rich repeat kinase 2): biochemical pActivity 5.4
- SYK (spleen associated tyrosine kinase): biochemical pActivity 7.1; cellular pActivity 6.7
